Organism: Homo sapiens
Source: Harmonizome dataset GeneRIF Biological Term Annotations
Set type: biological term
Association: gene-biological term associations from literature-supported statements describing functions of genes
Measurement: association by literature curation

Genes (30):
- LOX (lysyl oxidase)
- TGFB1 (transforming growth factor beta 1)
- SMAD7 (SMAD family member 7)
- TP53 (tumor protein p53)
- MDM2 (MDM2 proto-oncogene)
- TSPAN12 (tetraspanin 12)
- C4B (complement C4B (Chido/Rodgers blood group))
- IGFBP6 (insulin like growth factor binding protein 6)
- NDP (norrin cystine knot growth factor NDP)
- LTA (lymphotoxin alpha)
- ZNF408 (zinc finger protein 408)
- KNG1 (kininogen 1)
- CAPN5 (calpain 5)
- ITGA5 (integrin subunit alpha 5)
- LRP5 (LDL receptor related protein 5)
- OTX2 (orthodenticle homeobox 2)
- EDNRB (endothelin receptor type B)
- HBEGF (heparin binding EGF like growth factor)
- VEGFA (vascular endothelial growth factor A)
- FZD4 (frizzled class receptor 4)
- TTR (transthyretin)
- TNF (tumor necrosis factor)
- SERPINF1 (serpin family F member 1)
- NPY1R (neuropeptide Y receptor Y1)
- EPO (erythropoietin)
- IL6 (interleukin 6)
- ACTA2 (actin alpha 2, smooth muscle)
- CXCL8 (C-X-C motif chemokine ligand 8)
- KIF11 (kinesin family member 11)
- VCAN (versican)

Gene list: vitreoretinopathy
